PMC10884928__F3
Homo sapiens, Harmonizome dataset PFOCR Pathway Figure Associations 2024

Prevotella along with NR supplements improving the signaling pathway of BCAA metabolism in MASLDNAD precursor supplements can affect fatty acid oxidation and lipid synthesis as well as the TCA cycle and insulin sensitivity (Pathway Figure Optical Character Recognition, )

Study: PMC10884928
Link: https://pfocr.wikipathways.org/figures/PMC10884928__F3.html
Set type: pathway
Association: protein-pathway associations extracted from figures in published literature
Measurement: association by literature curation

Genes (7):
AKT2, BCKDK, FAS, NAMPT, SIRT1, UCP2, UCP3
